# intestinal botulism

Organism: Homo sapiens
Source: Harmonizome dataset DISEASES Text-mining Gene-Disease Association Evidence Scores
Set type: disease
Association: gene-disease associations from automated text-mining of biomedical literature
Measurement: association by text-mining

A botulism that involves intoxication caused by botulinum neurotoxins (BoNTA, B, E and F) in adults, has_material_basis_in Clostridium botulinum A, has_material_basis_in Clostridium botulinum B, has_material_basis_in Clostridium botulinum E and has_material_basis_in Clostridium botulinum F, which are transmitted_by ingestion of bacterial spores, which then grow in the intestine and release toxins. (Human Disease Ontology, DOID_0050141)

Genes (2):
FBXW2, LY96
